abnormal PP cell physiology
Mus musculus, Mouse Genome Informatics, Mammalian Phenotype annotations of single-gene genotypes

any functional anomaly of the polygonal pancreatic polypeptide producing cells in the islets of Langerhans in the pancreas

Identifier: MP:0009195
Synonyms: abnormal F cell physiology; abnormal pancreatic polypeptide cell physiology; abnormal pancreatic polypeptide-secreting cell physiology
Parent terms: is a abnormal endocrine pancreas physiology

Genes whose perturbation gives this phenotype (1):
- Myt1 (myelin transcription factor 1): Myt1<tm1.1Ggu>/Myt1<tm1.1Ggu> PMID:17928203
